Organism: Drosophila melanogaster
Source: Alliance of Genome Resources disease annotations
Evidence codes: IEA electronic annotation

Associated genes (1):
- CtsF (Cathepsin F): implicated via orthology, IEA based on CTSF (Hsa)

Disease: neuronal ceroid lipofuscinosis 13
A neuronal ceroid lipofuscinosis that is characterized by autosomal recessive inheritance with adult onset of progressive cognitive decline and motor dysfunction leading to dementia and often early death and has material basis in homozygous or compound heterozygous mutation in the CTSF gene on chromosome 11q13.
Identifier: DOID:0110727
Synonyms: CLN13; CTSF-RELATED CONDITION; neuronal ceroid lipofuscinosis 13 Kufs type
Parent terms: is a autosomal recessive disease; is a neuronal ceroid lipofuscinosis
